Relations of Homo sapiens DNTTIP2 in curated interaction databases, through Pathway Commons

DNTTIP2 interacts with ABT1 (BioGRID) [PMID 33961781]; ACE2 (BioGRID) [PMID 36057605]; ADARB1 (BioGRID) [PMID 33961781]; ANAPC15 (BioGRID) [PMID 33961781]; ANOS1 (BioGRID) [PMID 33961781]; APEX1 (BioGRID) [PMID 34079125]; BCAR1 (BioGRID) [PMID 33001583]; BIRC3 (BioGRID) [PMID 30948266]; BRD2 (BioGRID) [PMID 30554943]; BRD3 (BioGRID) [PMID 30554943]; BRD4 (BioGRID) [PMID 30554943]; CASP8 (IntAct) [PMID 34591642]; CAVIN1 (IntAct/BioGRID) [PMID 32296183]; CBX3 (BioGRID) [PMID 34079125]; CENPA (BioGRID) [PMID 34079125]; CEP70 (IntAct/BioGRID) [PMID 32296183]; CFAP141 (BioGRID) [PMID 33961781]; CFTR (IntAct) [PMID 36012204]; CIT (BioGRID) [PMID 31586073]; CLTA (BioGRID) [PMID 35271311]; DCPS (BioGRID) [PMID 29478914]; DDX23 (BioGRID) [PMID 34079125]; DGCR8 (IntAct/BioGRID) [PMID 28514442]; DNAJB6 (BioGRID) [PMID 33957083]; DNAJC9 (BioGRID) [PMID 33957083].
DNTTIP2 interacts with DNTT (BioGRID/HPRD) [PMID 12786946]; DOT1L (BioGRID) [PMID 35850772]; EFTUD2 (BioGRID) [PMID 28515276]; EHHADH (BioGRID) [PMID 33961781]; ESR1 (BioGRID/HPRD) [PMID 15047147]; ESR2 (BioGRID/HPRD) [PMID 15047147, 29509190]; EXOSC10 (BioGRID) [PMID 29395067]; FAM50A (IntAct/BioGRID) [PMID 30021884]; FBL (IntAct/BioGRID) [PMID 29568061, 34079125]; FGF3 (IntAct/BioGRID) [PMID 28514442]; FOXA1 (BioGRID) [PMID 27926873]; GOLGA7 (BioGRID) [PMID 33961781]; H1-2 (BioGRID) [PMID 33961781]; H2AC20 (HPRD) [PMID 12786946]; H2AC25 (BioGRID) [PMID 12786946]; H2AJ (BioGRID) [PMID 33961781]; H2BC1 (BioGRID) [PMID 12786946]; H2BC10 (BioGRID) [PMID 34079125]; H2BC21 (BioGRID/HPRD) [PMID 12786946, 35271311]; H2BC4 (BioGRID) [PMID 34079125]; H2BC6 (BioGRID) [PMID 34079125]; H2BC7 (BioGRID) [PMID 34079125]; H2BC8 (BioGRID) [PMID 34079125]; H3-3A (BioGRID) [PMID 36089195]; H3-3B (BioGRID) [PMID 36089195].
DNTTIP2 interacts with H3-4 (HPRD) [PMID 12786946]; H3C1 (BioGRID) [PMID 34079125, 36089195]; H3C10 (BioGRID) [PMID 34079125, 36089195]; H3C11 (BioGRID) [PMID 34079125, 36089195]; H3C12 (BioGRID) [PMID 34079125, 36089195]; H3C13 (BioGRID) [PMID 12786946]; H3C14 (BioGRID) [PMID 12786946]; H3C15 (BioGRID) [PMID 12786946]; H3C2 (BioGRID) [PMID 34079125, 36089195]; H3C3 (BioGRID) [PMID 34079125, 36089195]; H3C4 (BioGRID) [PMID 34079125, 36089195]; H3C6 (BioGRID) [PMID 34079125, 36089195]; H3C7 (BioGRID) [PMID 34079125, 36089195]; H3C8 (BioGRID) [PMID 34079125, 36089195]; H4C1 (BioGRID) [PMID 12786946, 30804502]; H4C11 (BioGRID) [PMID 12786946, 30804502]; H4C12 (BioGRID) [PMID 12786946, 30804502]; H4C13 (BioGRID) [PMID 12786946, 30804502]; H4C14 (BioGRID) [PMID 12786946, 30804502]; H4C15 (BioGRID) [PMID 12786946, 30804502]; H4C16 (BioGRID) [PMID 12786946, 30804502]; H4C2 (BioGRID) [PMID 12786946, 30804502]; H4C3 (BioGRID) [PMID 12786946, 30804502]; H4C4 (BioGRID) [PMID 12786946, 30804502]; H4C5 (BioGRID) [PMID 12786946, 30804502].
DNTTIP2 interacts with H4C6 (BioGRID) [PMID 12786946, 30804502]; H4C8 (BioGRID) [PMID 12786946, 30804502]; H4C9 (BioGRID) [PMID 12786946, 30804502]; HDAC11 (IntAct/BioGRID) [PMID 23752268]; HMGA2 (BioGRID) [PMID 36835656]; HNRNPA1 (IntAct/BioGRID) [PMID 26186194, 28514442]; HNRNPCL2 (BioGRID) [PMID 33961781]; IFI16 (IntAct/BioGRID) [PMID 25665578, 25693804]; IFI27L1 (BioGRID) [PMID 33961781]; IFI6 (BioGRID) [PMID 33961781]; IFIT2 (IntAct/BioGRID) [PMID 30021884]; KAT5 (BioGRID) [PMID 21668587]; KIF14 (BioGRID) [PMID 31586073]; KLHL20 (BioGRID) [PMID 33961781]; LINC02910 (BioGRID) [PMID 33961781]; LMNA (BioGRID) [PMID 34079125]; MAGEB2 (BioGRID) [PMID 33961781]; MALL (BioGRID) [PMID 33961781]; MEN1 (BioGRID) [PMID 35850772]; MKI67 (IntAct/BioGRID) [PMID 26949251]; MKNK1 (BioGRID) [PMID 36736316]; MYC (BioGRID) [PMID 29467282, 30415952, 36424410]; MYCN (BioGRID) [PMID 35013218]; NAA40 (BioGRID) [PMID 33916271]; NELL1 (IntAct) [PMID 21723284].
DNTTIP2 interacts with NIFK (IntAct/BioGRID) [PMID 26186194, 28514442, 34079125]; NOP56 (BioGRID) [PMID 34079125]; NPM1 (BioGRID) [PMID 33961781]; NR2C2 (BioGRID) [PMID 30463901]; NUP43 (BioGRID) [PMID 37689310]; NUPR1 (BioGRID) [PMID 32780723]; OBSL1 (BioGRID) [PMID 24711643]; PARP1 (BioGRID) [PMID 34079125]; PCNA (HPRD) [PMID 12786946]; PEA15 (BioGRID) [PMID 33961781]; PHF8 (IntAct/BioGRID) [PMID 26496610]; PICK1 (IntAct/BioGRID) [PMID 32296183]; PLEKHA4 (BioGRID) [PMID 31091453]; PML (BioGRID) [PMID 34795231]; POLR1G (BioGRID) [PMID 34079125]; PPARG (BioGRID/HPRD) [PMID 1504714, 15047147]; PRC1 (BioGRID) [PMID 31586073]; PSENEN (BioGRID) [PMID 33961781]; RARA (BioGRID) [PMID 33961781]; RB1 (IntAct) [PMID 34591642]; RBM4 (IntAct/BioGRID) [PMID 28514442]; RBM4B (BioGRID) [PMID 33961781]; RBM6 (IntAct/BioGRID) [PMID 30021884]; RBPMS (BioGRID) [PMID 34133714]; RNF4 (BioGRID) [PMID 29180619].
DNTTIP2 interacts with RNF8 (IntAct/BioGRID) [PMID 32296183]; RPF2 (IntAct/BioGRID) [PMID 30021884]; RPL13A (BioGRID) [PMID 33961781]; RPL28 (BioGRID) [PMID 33961781]; RPL3 (BioGRID) [PMID 33961781]; RPL31 (BioGRID) [PMID 34079125]; RPL36 (BioGRID) [PMID 33961781]; RPL4 (BioGRID) [PMID 33961781]; RPS24 (BioGRID) [PMID 34079125]; RPS3 (BioGRID) [PMID 33961781]; RPS6 (BioGRID) [PMID 33961781, 34079125]; RPS9 (BioGRID) [PMID 33961781]; RRP1B (IntAct) [PMID 20926688]; RTN1 (BioGRID) [PMID 33961781]; RXRA (BioGRID/HPRD) [PMID 15047147]; SERF2 (BioGRID) [PMID 33961781]; SIRT6 (BioGRID) [PMID 34244565]; SIRT7 (BioGRID) [PMID 22586326]; SMARCA2 (BioGRID) [PMID 31753913]; SMC5 (IntAct) [PMID 36373674]; SNRNP40 (BioGRID) [PMID 37689310]; SPCS1 (BioGRID) [PMID 33961781]; SPP1 (BioGRID) [PMID 22779921]; SRSF10 (BioGRID) [PMID 34316707]; STAU1 (BioGRID) [PMID 30948266].
DNTTIP2 interacts with TAF1 (BIND) [PMID 12808131]; TECTB (BioGRID) [PMID 33961781]; TIPARP (BioGRID) [PMID 35439318]; TRIM25 (BioGRID) [PMID 29117863]; TRIM67 (BioGRID) [PMID 36215168]; TUBA8 (BioGRID) [PMID 33961781]; TULP3 (IntAct/BioGRID) [PMID 23414517]; UQCR11 (BioGRID) [PMID 33961781]; USP53 (BioGRID) [PMID 35654790]; XRCC6 (BioGRID) [PMID 30585729]; ZNF2 (IntAct/BioGRID) [PMID 28514442]; ZNF330 (BioGRID) [PMID 34079125]; ZRANB1 (BioGRID) [PMID 35944360].
DNTTIP2 is in a complex with DNTT (CORUM) [PMID 12786946]; H2AC20 (CORUM) [PMID 12786946]; H2BC21 (CORUM) [PMID 12786946]; H3C1 (CORUM) [PMID 12786946]; H3C10 (CORUM) [PMID 12786946]; H3C11 (CORUM) [PMID 12786946]; H3C12 (CORUM) [PMID 12786946]; H3C2 (CORUM) [PMID 12786946]; H3C3 (CORUM) [PMID 12786946]; H3C4 (CORUM) [PMID 12786946]; H3C6 (CORUM) [PMID 12786946]; H3C7 (CORUM) [PMID 12786946]; H3C8 (CORUM) [PMID 12786946]; H4C1 (CORUM) [PMID 12786946]; H4C11 (CORUM) [PMID 12786946]; H4C12 (CORUM) [PMID 12786946]; H4C13 (CORUM) [PMID 12786946]; H4C14 (CORUM) [PMID 12786946]; H4C15 (CORUM) [PMID 12786946]; H4C16 (CORUM) [PMID 12786946]; H4C2 (CORUM) [PMID 12786946]; H4C3 (CORUM) [PMID 12786946]; H4C4 (CORUM) [PMID 12786946]; H4C5 (CORUM) [PMID 12786946]; H4C6 (CORUM) [PMID 12786946].
DNTTIP2 is in a complex with H4C8 (CORUM) [PMID 12786946]; H4C9 (CORUM) [PMID 12786946]; PCNA (CORUM) [PMID 12786946].